Organism: Mus musculus
Source: PathWhiz, Enrichment Map gene sets
Note: members projected from human orthologs

Genes (21):
Aco2, Cs, Dhtkd1, Dlat, Dld, Dlst, Fh1, Idh3a, Idh3b, Idh3g, Mdh1, Mpc1, Pcx, Pdha1, Pdhb, Sdha, Sdhb, Sdhc, Sdhd, Suclg1, Suclg2

Pathway: Congenital Lactic Acidosis
Identifier: PW000522
